SC5D
Homo sapiens, miEAA, NPInter mature

microRNAs (9):
- hsa-miR-142-3p
- hsa-miR-382-5p
- hsa-miR-29a-5p
- hsa-miR-5590-3p
- hsa-miR-379-3p
- hsa-miR-29b-2-5p
- hsa-miR-93-3p
- hsa-miR-532-3p
- hsa-miR-543
